Organism: Homo sapiens
Source: Enrichr library lncHUB lncRNA Co-Expression
Set type: genes whose expression correlates most with the named gene across public RNA-seq samples
Resource: https://amp.pharm.mssm.edu/lnchub/

Genes (100):
- ACVR2B (activin A receptor type 2B)
- AMH (anti-Mullerian hormone)
- ARID3B (AT-rich interaction domain 3B)
- AURKB (aurora kinase B)
- BCL7C (BAF chromatin remodeling complex subunit BCL7C)
- C13orf42 (chromosome 13 open reading frame 42)
- CAMKMT (calmodulin-lysine N-methyltransferase)
- CCDC141 (coiled-coil domain containing 141)
- CCDC81 (coiled-coil domain containing 81)
- CCKBR (cholecystokinin B receptor)
- CD276 (CD276 molecule)
- CDCA3 (cell division cycle associated 3)
- CER1 (cerberus 1, DAN family BMP antagonist)
- CHD1L (chromodomain helicase DNA binding protein 1 like)
- CIROP (ciliated left-right organizer metallopeptidase)
- CLEC20A (C-type lectin domain containing 20A)
- CMTM7 (CKLF like MARVEL transmembrane domain containing 7)
- CPSF4 (cleavage and polyadenylation specific factor 4)
- CSPG4 (chondroitin sulfate proteoglycan 4)
- CYP26A1 (cytochrome P450 family 26 subfamily A member 1)
- DAB1 (DAB adaptor protein 1)
- DPM3 (dolichyl-phosphate mannosyltransferase subunit 3, regulatory)
- EOMES (eomesodermin)
- ERBB4 (erb-b2 receptor tyrosine kinase 4)
- ERFE (erythroferrone)
- FAM240A (family with sequence similarity 240 member A)
- FBLN2 (fibulin 2)
- FBXO22 (F-box protein 22)
- FGF17 (fibroblast growth factor 17)
- FOXM1 (forkhead box M1)
- FSHR (follicle stimulating hormone receptor)
- FZD5 (frizzled class receptor 5)
- FZD7 (frizzled class receptor 7)
- GSC (goosecoid homeobox)
- HESX1 (HESX homeobox 1)
- HROB (homologous recombination factor with OB-fold)
- IGF2BP1 (insulin like growth factor 2 mRNA binding protein 1)
- ITFG2 (integrin alpha FG-GAP repeat containing 2)
- IZUMO3 (IZUMO family member 3)
- KCNK12 (potassium two pore domain channel subfamily K member 12)
- LARP7 (La ribonucleoprotein 7, transcriptional regulator)
- LEFTY2 (left-right determination factor 2)
- LHX1 (LIM homeobox 1)
- LIN28A (lin-28 RNA binding posttranscriptional regulator A)
- LMNTD1 (lamin tail domain containing 1)
- LMX1A (LIM homeobox transcription factor 1 alpha)
- MAGEB17 (MAGE family member B17)
- MIXL1 (Mix paired-like homeobox)
- MMP15 (matrix metallopeptidase 15)
- MRPL51 (mitochondrial ribosomal protein L51)
- MUC16 (mucin 16, cell surface associated)
- NCR1 (natural cytotoxicity triggering receptor 1)
- NEK2 (NIMA related kinase 2)
- NODAL (nodal growth differentiation factor)
- OR10A3 (olfactory receptor family 10 subfamily A member 3)
- OR14C36 (olfactory receptor family 14 subfamily C member 36)
- OR2M7 (olfactory receptor family 2 subfamily M member 7)
- OR2T4 (olfactory receptor family 2 subfamily T member 4)
- OR2T6 (olfactory receptor family 2 subfamily T member 6)
- OR51Q1 (olfactory receptor family 51 subfamily Q member 1)
- OR52A1 (olfactory receptor family 52 subfamily A member 1)
- OR6K2 (olfactory receptor family 6 subfamily K member 2)
- OTX2 (orthodenticle homeobox 2)
- PDHB (pyruvate dehydrogenase E1 subunit beta)
- PI16 (peptidase inhibitor 16)
- PIK3R5 (phosphoinositide-3-kinase regulatory subunit 5)
- PKDCC (protein kinase domain containing, cytoplasmic)
- PLSCR2 (phospholipid scramblase 2)
- POP7 (POP7 ribonuclease P/MRP subunit)
- PRDX6 (peroxiredoxin 6)
- PRKAB2 (protein kinase AMP-activated non-catalytic subunit beta 2)
- PRRT1B (proline rich transmembrane protein 1B)
- PRTG (protogenin)
- PSMB6 (proteasome 20S subunit beta 6)
- PTMS (parathymosin)
- PTPN13 (protein tyrosine phosphatase non-receptor type 13)
- PTPN9 (protein tyrosine phosphatase non-receptor type 9)
- RAD54L (RAD54 like)
- RADIL (Rap associating with DIL domain)
- RANBP1 (RAN binding protein 1)
- RASL10B (RAS like family 10 member B)
- ROR2 (ROR family WNT receptor 2)
- SALL4 (spalt like transcription factor 4)
- SKA1 (spindle and kinetochore associated complex subunit 1)
- SLC2A14 (solute carrier family 2 member 14)
- SLC2A3 (solute carrier family 2 member 3)
- SNUPN (snurportin 1)
- SPAM1 (sperm adhesion molecule 1)
- TBC1D21 (TBC1 domain family member 21)
- TEDC2 (tubulin epsilon and delta complex 2)
- TMEM256 (transmembrane protein 256)
- TMEM92 (transmembrane protein 92)
- TNNI3 (troponin I3, cardiac type)
- TRAIP (TRAF interacting protein)
- TRIM71 (tripartite motif containing 71)
- TRPC7 (transient receptor potential cation channel subfamily C member 7)
- TSLIG1 (tRNA splicing ligase complex subunit 1)
- VRTN (vertebrae development associated)
- XKR8 (XK related 8)
- ZIC3 (Zic family zinc finger 3)

Set: LINC02329
